Organism: Homo sapiens
Source: miEAA, NPInter mature

microRNAs (6):
- hsa-miR-2054
- hsa-miR-574-3p
- hsa-miR-18a-3p
- hsa-miR-18b-3p
- hsa-miR-4735-3p
- hsa-miR-20b-3p

microRNA set: KCNA2
